LIN54 (lin-54 DREAM MuvB core complex component)
Homo sapiens, ChEA3, ARCHS4 co-expression library

Content: the 300 genes whose expression follows the factor's most closely across public RNA-seq samples

Co-expressed genes (300):
MMS22L, SKA1, DDIAS, ADRA1A, PROB1, TOR1AIP2, WDR76, FNIP1, TRAPPC2, NUCB1, STIL, TIMM9P1, TLE5, GEN1, AFG2A, NUP155, SDF4, SPC24, GNB2, LIN7C, MIER1, TMEM259, GRINA, TCF23, MPHOSPH9,
MCM8, LCLAT1, TLK1, BEND2, CAPZA1, WHAMMP3, BTBD2, ESCO2, THAP5, ERO1A, NUDT19, DAB2IP, CD81, CSNK1A1, POLQ, ZNF527, F2RL3, LYRM7, SNRNP70, TRAPPC3L, SEC22B, EIF4E, NIPA2P2, TIGD1, ATN1,
DCAF10, MPV17L, MXD4, SORBS3, DNAJB2, ACADVL, ZMIZ2, CNOT12, RAB21, PPP1R12C, NAA15, RAP1B, MINK1, MLLT1, AGO3, LMF2, NFE2L1, ZNF716, NUP43, ZNF774, LENG8, ETNK1, KANSL1L, EXOSC6, NUP50,
BLM, WHAMMP2, ATP8B3, ZBTB37, LHFPL5, BAG6, CIC, ATP6V0C, ARHGAP11B, ASPA, AP4S1, AKR1B15, PNPLA6, KIR3DX1, LCOR, ZNF358, PTOV1, CENPI, FAM111B, PRKACA, ZBTB25, ALG10B, LZTS2, RAB1B, ZNF451,
PUS7L, CA5A, RO60, XRCC2, ERBIN, SCAF1, ANAPC2, ZNF562, E2F2, PLXNB2, TMED9, NXNL2, ARID2, NPFFR1, ATXN7L3, ZNF674, PPP6R3, RAB5C, ZNF713, SPATA6L, CHMP4B, ZNF587, TFE3, MAP7D1, ZNF850,
XK, GALR1, PRKCSH, NELFB, CCDC122, CFL1, PIP5K1C, PRELID3B, MLF2, AEBP2, PFKL, NUGGC, APH1A, TEX9, PGGT1B, SLC25A6, TMEM33, ATAD5, MGA, MAPK8IP3, CDV3, DR1, CLPTM1, CAPNS1, H2BC15,
GSTCD, FOXL2NB, OLA1P3, STON2, KCNV1, OR7D2, PCBD2, CPSF2, CASP2, ZNF429, ZDHHC8, RPL18, H2BC4, TMPO, ATAD2, PPP5D1P, FAM111A, ZNF124, ZNF37A, KIF23, CNOT9, MIB2, SLC75A1, PTPA, HELB,
BRCA2, ANP32E, CORO1B, TRA2A, PPP1R9B, PPP1CB, CLSTN1, POU5F2, RBL1, ARHGDIA, NEIL3, FAM221A, DGCR2, HTN1, METTL21EP, CEP78, SCLT1, DVL1, TMEM209, BRIP1, XKR5, RNF167, STK4, PDS5B, EDF1,
SLC38A10, CSNK1G2, PLEKHM2, ZNF367, ZNF556, NLGN2, ZNF891, FBXO48, NECTIN2, ZBTB8B, CTDNEP1, HCAR1, GIPC1, BARD1, CCDC163, CKAP2L, ZNF383, AMD1P4, KIF11, TMEM184B, TAOK2, ZFX, HNRNPH1, ARF3, SH3GLB2,
CCDC150, PTEN, GABPB2, TNRC6B, TBL1XR1, MTBP, MOGS, CLCN7, SSBP4, LRRC58, LRRC57, SHISA5, NUSAP1, PTPN23, KIF6, MBD5, PHC3, TRAF7, ZNF431, TRPM7, CDC42BPB, ZNF969P, ZNF506, TAL1, LRP10,
PCDHGA8, RAB11B, GFI1B, FAM234A, BCAR1, PGAP6, INPPL1, RGPD5, TSPAN4, FAXDC2, ARFGAP1, EFCAB5, THUMPD1, RER1, CEP192, LAMB2, COL18A1, H2BC7, AKT1, U2AF2, PDLIM7, QTRT2, GNB1, CEP170B, SLFN14,
TRIM58, CDIPT, TAF8, POLRMT, INPP5B, ZNF430, APP, TTF2, CLTB, GDI1, MBNL1, ECT2, SMC2, LSM12, ISOC2, PDCD6IPP2, HTR3B, TBXA2R, DNAJC16, PCBP1, EAF1, SRSF6, EYS, KIF2A, PTMS
